Organism: Homo sapiens
Source: Enrichr library Orphanet Augmented 2021
Set type: genes associated with a disease
Resource: http://www.orphadata.org/

Genes (101):
TCP1 EIF4G1 EPRS1 RARS1 CCT6A FH OLA1 HSPA9 CCT3 HSPD1 HSP90AA1 WDR3 GCSH HSPA4 CHCHD3 ETF1 PPIL1 RRM1 XPOT CTPS1 UBE2T PUS7 CCT8 GLO1 PRMT5
FEN1 PA2G4 EIF2S1 RPF2 AFG3L2 DARS2 CCT5 CSE1L AARS1 EBNA1BP2 BCCIP PPAT NARS1 KPNA2 NDC1 PSMD14 IPO7 TRAP1 MTHFD1 WDR43 IPO5 MCM4 GART C1QBP DLAT
FARSB CCDC47 CCT4 LARS1 CSNK2A1 IARS2 CCT7 TSR1 GARS1 HSPA8 GMNN MRPS35 PAICS NOLC1 DDX1 SSRP1 NUDCD1 IARS1 GNL3 METAP2 CCT2 NME1 TOMM70 DKC1 AHCY
DSCC1 XPO5 CDC23 MRPL19 VDAC1 IMMT RAN PAK1IP1 NUCLEOLIN PSMG1 XRCC6 LRPPRC DDX21 ABCE1 HSPE1 TARS1 MRPL3 CANX STIP1 SYNCRIP GTPBP4 HSP90B1 NPM1 HSP90AB1 ILF2
PSMD1

Gene set: EVEN-plus syndrome ORPHA:496751
